Set: MP_ABNORMAL_TESTIS_MORPHOLOGY
Species: Mus musculus
Database: MSigDB 2026.2.Mm, Mammalian Phenotype Ontology
Description: any structural anomaly of the male reproductive glands
Exact source: MP:0001146

Members (1045):
Btbd18, Efemp1, Spata6, Pllp, Psip1, Pgap6, Tafazzin, Kctd13, Ctcfl, Safb, R3hdm1, Nhsl1, Ube2j2, Zfp384, Tial1, Bscl2, Alk, Sinhcaf, Mecp2, Loricrin, Entr1, Arhgap28, Sohlh2, Ccna1, Abi2,
Scml2, Pramel12, Plcb1, Srr, Tex15, Cactin, Scel, Otc, Cdan1, Redic1, Gmnc, Meioc, Syce3, Rfk, Tex14, Spata31f3, Elmo1, Nod2, Pld6, Ndc1, Slc25a3, Tasp1, Npat, Nr1h2, Hspa2,
Mast4, Adam26a, Bmp3, Mcm8, Pldi, Fbxw18, Pla2g2f, Arsa, Peg3, Mark4, Nr0b2, Mettl5, Phf13, Slc37a2, Bend2, Rad50, Atf7ip2, Cib1, Rnf138, Thap4, Ptp4a2, Foxc1, Sirt1, Kash5, Mrnip,
Ppt2, Map3k4, Fkbp6, Nphp1, Klhl10, Jund, Cdc14a, Galnt3, Mael, 4930447C04Rik, Plppr5, Scara5, Mcph1, Brd4, Cep131, Cetn1, Krt1, Agpat3, Bmpr1b, Zglp1, Adgrg1, Ggnbp1, Abca1, Pfdn5, 4930590J08Rik,
Atat1, 2510002D24Rik, Csf1, Iqch, Zc3hc1, Anxa13, Kcnj6, Parl, Pramel1, Taf4b, Fam170a, Vps13b, Cacna1g, Rhobtb3, Terb2, Fyn, Trp53, Smc1b, Stx2, Adamts2, Cd59b, Tmc7, Nt5e, Klhl1, Sptbn1,
Klk11, Rbp1, CK137956, Syce1, Mdc1, Cadm1, Papolb, Bmi1, Lhx3, Bax, Apobec1, Lmtk2, Utp14b, Xrcc5, Acss3, Gpx1, Actl7b, Gkap1, Dmrtb1, Kdm4d, Mfsd2a, Mlh3, Vti1a, Hcls1, Golga3,
Plxna4, Ddhd1, Hhat, Thumpd1, Fbrsl1, Bmp8a, Zcwpw1, Tph2, Tent5d, Mcm9, Ift56, Spmip7, Shoc1, C9orf72, Stub1, Gstk1, Ybx2, Tbc1d4, Siah1a, Slc19a1, Ptdss2, Hmox1, Arfip1, Zfp474, Tdrkh,
Gbgt1, Chd7, Ch25h, Setd3, Hormad1, Nemp1, Stk10, Pepd, Hprt1, Npc1, Alms1, Bcorl1, Hspa4, Spata16, Amhr2, Brca2, Ar, Insl6, Clpp, Asz1, Trp53inp2, Stk35, Fanca, Wfdc15a, Crygn,
Smpd3, Stag3, Smad1, Trex1, Patz1, Lhx1, Majin, Fkbp4, Nanos3, Dnase1l3, Rpe, Pax2, Bsg, Gadd45g, Brwd1, Mybl1, Chfr, Zbtb46, Apaf1, Clcnkb, Ccdc88c, Gtf2i, Smap2, Rad23b, Pias2,
Gamt, Bmyc, Arl4a, 1700052I22Rik, Tulp4, Fbxl3, Eppin, Ranbp2, Tmem119, Wdr48, Tmem240, Mkrn2, Pcsk1, Endog, Fancd2, Ddx4, Tnfsf8, Pafah1b2, Gpbar1, Plekha1, Trim37, Rad51ap2, Or1e1c, Top6bl, Lrp2,
Sult1e1, Gatm, Zmynd11, Vipr2, Kcnn4, Pofut2, Pms2, Ubr2, Zpbp, Kit, Ago4, Dkkl1, Nr5a1, M1ap, Arx, Nek1, Scaper, Ssr1, Apbb1ip, Sh3pxd2a, Dync1li1, Fancc, Nsun2, Ccdc183, Tmed10,
Nectin2, Cdk4, Asb4, Zfp42, Ythdc2, Tdrd9, Helq, Tkt, Tspyl5, Drgx, Tmem184b, Brd7, Brip1, Gnrh1, Timp1, Ebf2, Sh2d3c, Pth2, Bmp5, Man2a2, Ndrg3, Henmt1, Fancm, Ube2b, Spidr,
Rspo1, Pfkm, Rab11fip2, Rbm5, Tcf25, Dnajc5, Slc4a2, Phf19, Rnf216, Hsp90aa1, Lrrc8c, Dbndd2, Tdrd6, Fstl3, Pank2, Hdac2, B4galt1, Wwtr1, Psmc3ip, Prr19, Thop1, Rhag, Asb1, Cnbd2, Mpig6b,
Atg14, Crisp4, Ccne2, Atf2, Csf3r, Slc25a31, Txlna, Cep70, Sall3, Hivep1, B4galnt1, Inha, Kansl1l, Ocln, Plekha5, Tas1r1, E2f6, Lancl1, Adamts12, Rad51c, Morc1, Srd5a2, Ahr, Fanci, Scg5,
Pnldc1, Lep, Kif18a, Topaz1, Asb17, Zdhhc14, Nos1, Swsap1, Amelx, Txndc5, Ewsr1, Plpp6, Prdm9, Adgrg2, Alkbh5, Lipe, Mns1, Snai2, Slc26a4, Cbfa2t2, Npr3, Dmrt1, Spag16, Adgrv1, Sult1a1,
Kitl, Rln1, Slc14a2, Rpgrip1l, Rab18, Hsf2, Shcbp1l, Atn1, Abhd5, Sun1, Sppl2c, Tdrd12, Il21, Lama2, Adgb, Cldn11, Tubb4b, Nabp1, Gm38999, Gtf2a1, Sohlh1, Zc3h14, Cngb3, Prokr2, Trip13,
Penk, Rad18, Fam167a, Ppp2r1b, Otx2, Faap100, Spocd1, Sun5, Gtsf1, Pax8, Mei1, Adm2, Fshr, Tmem97, Gpr160, Lasp1, Wdr11, Ggnbp2, Chtf18, Fbxo38, Spdya, Pot1b, Ube3a, Psap, Card11,
Adra1b, Morc2b, Tsn, Cbx3, Kcnab3, Parp12, Boll, Agps, Meis3, Ncoa1, Cntd1, Crem, Itpripl1, Mlx, Adarb2, Adrm1, Safb2, Arhgdia, Lrfn3, Sp4, Cfap65, Inpp5b, Spo11, Tacr3, Aqp1,
Fancl, Pttg1, Agbl5, Osr1, Porcn, Cibar1, Hspbp1, Spast, Ppp1cc, Rec8, Cdk2, Vdr, Eif4g3, Mc5r, Insl3, Nkapl, Rnf8, Nkx2-1, Pum1, Mvk, Prkab1, Bco2, Adad2, Prdx4, Extl3,
Tnf, Pabir2, Wnt11, Plat, Atp1b1, Fah, Slx4, Fancg, Blk, Orai1, Twist2, Alkbh1, Garin2, Edc3, Kdm3a, Trim41, Car2, Rec114, Snord50b, Fshb, Tmem203, Pin1, Ccdc38, Dcun1d1, Dnmt3l,
Pex7, Limk2, Prl3c1, Bad, Hfm1, Rhox13, Cxcr4, Nlrp9b, Tex46, Morc2a, Lztfl1, Lhx9, Ube2w, Rpap3, Gpat2, Tmem237, Disp3, Ptch1, Ccnb1ip1, Hsd17b14, Rbp4, Mir202, Cyth4, Vgf, Brdt,
Tpst2, Slc19a2, Ehd4, Gas2l1, Epb41l2, Akap9, Emc10, Selenot, Tinf2, Wfs1, Eif2s2, Sox30, Usp42, Lrguk, Pick1, Mycbpap, Cdk16, Rnf212, Hsf5, Eif4enif1, Zmym3, Hadh, Rapgef5, Zfp296, Mov10l1,
Garin1b, Rabl2, Pdk2, Meiob, Zfp541, Lhcgr, Usp17lc, Hoatz, Dhh, Lhb, Sbf1, Dnd1, Prss50, Tsx, Ret, Asmt, Ncoa2, Sycp2, Fa2h, Ddr2, Poc1a, Fam20c, Rnf148, Spata22, Ror2,
Mlh1, Xpo4, Ids, Cfap91, Rimklb, Tgfb3, Usp1, Gata4, Chuk, Marchf6, Dnaja1, Cyct, Adra2a, Lamtor1, Bard1, Vps54, Scmh1, S100a1, Psma8, Cd248, Bcl2l2, Scai, Dazl, Rtn4rl2, Guf1,
Hsf2bp, Gabrr2, Fads2, Brme1, Reg3b, Gnrhr, Ccdc110, Wwox, Efcab5, Il25, Cyp11a1, Rbm22, Rabgap1, Dazap1, Dnmt3c, Fos, Cacna2d2, Hmga1, Rpl10l, Ccnd2, Zfand6, Cul4a, Krt72, Aqp8, Camk4,
Cdkn2a, Pold3, Rbmxl2, Acsbg1, Sh2b1, Trappc2l, Pdcl2, Hdgfl1, Cdkn2c, Wdr62, Fndc3a, Bdkrb2, Dmc1, Baiap2, Agtpbp1, Cndp2, Men1, Fmr1, Msh5, Cdkn1a, Sms, Bmp8b, Ythdf2, Zc2hc1c, Krt2,
Pafah1b1, Bmal1, Tas2r139, Ankrd31, Acox1, Cygb, Dgke, Clcn2, Naa10, Tsc22d3, Tdrd5, Lypd6, Rfx2, Elovl2, Emx2, Fbxo7, Ide, Six5, Pdpk1, Tgds, Krt33b, Kctd19, Poc5, Spmap2, Baz2a,
Wt1, Bnc1, Crx, Usp26, Egr1, Pgbd1, Rbm10, Cby3, Fbxo47, Ghr, Ing2, Cdkn2d, Ap4e1, Pdgfra, Asah1, Gm5148, Cdh11, Mfsd1, Casp2, Fance, Cyren, Zfp110, Plk4, Cer1, Hmgb2,
Hip1, Cand1, Nanos2, Piwil2, Amh, Snrpe, Katna1, Otx1, Pot1a, Oca2, Egr4, Gga1, Csnk1g2, Rxfp2, Mgat2, Nog, Lamp1, Fgf9, Spata20, Zfp644, Sgo2a, Klhl6, Tex19.1, Aspm, Polg,
Rxrb, Mark2, Ccdc42, Tsga8, Ubqln4, Dlg1, Foxe3, Nfe2l2, Pign, Epha4, Pgc, Sbspon, Mettl13, Xkr8, 1700102P08Rik, Tmprss2, Kpna6, Mgat5b, Cks2, Zmym2, Arb2a, Pik3cb, Tcfl5, Fhl5, Siglech,
Npbwr1, Nutm1, Npepps, Drc7, Kpna2, Acvr1b, Setx, Il9, Gabrg2, Pum2, Ppm1d, Pdk1, Abo, 1700028K03Rik, Kl, Faap20, Ulk3, Sgpl1, H3f4, Kcnh8, Cep63, Cdkn1c, Zbtb16, Nos2, Tmf1,
Dynlt2a1, Sacm1l, Gprc6a, Gal3st1, Mfng, Xpa, Gna15, Ndufa13, E2f5, Pole2, Mplkip, Myo1g, Dpy19l2, Spata2, Drd2, H2ax, Nhlh2, Dhcr24, Ercc2, Agpat2, Inhba, Gba2, Hmga2, Tmem45a, Emsy,
Map2, Apex1, Pde11a, Snord50a, Lbr, Cst8, Sgta, Pla2g5, Sycp3, Gal, Mc3r, Ggt1, Kiss1r, Unc13b, Zfp148, Fxr1, Clca2, Gt(ROSA)26Sor, Bud31, Lrat, Pcyt1b, Syce2, Fbxo43, Sycp1, Tgfb2,
Strbp, Star, Gigyf2, Taf7l, Nup210l, Slc14a1, Arvcf, Tdrd7, Terc, Rpl39l, Pten, Socs7, Fancb, Rnf168, Slc9a3, Rara, Calb1, Tst, Rac1, Islr, Mogat2, Hoxa11, Chmp2b, Exo1, Smyd4,
Bcl2l1, Prss33, Tmem278, Cyp26b1, Mei4, Cfap69, Prss47, Mad2l2, Ctsl, Jazf1, P2rx2, Rad21l, Fads1, Esr1, Nr0b1, Brca1, Fgd5, Adamtsl2, Aff4, Trappc1, Dedd, Chst8, Pdcd7, Tusc2, Fus,
Prkcq, Eif2s3y, Fam221a, Rpl31, Bambi, Cnot7, Tacstd2, Dmrtc2, Cpeb1, Map3k9, Prdm1, Prss55, Jam3, Usp2, Rnf4, Ssmem1, Upf3a, C1qtnf12, Ins2, Spink2, E2f1, Cry1, Msh4, Vrk1, Katnal1,
Rnf17, Cfap119, Greb1l, Piwil4, Csnk2a2, Psmb11, Atr, Or1e21, Nf1, Golga2, Gm17266, Vip, Ybx3, Cthrc1, Tent4a, Nkd1, Ccdc178, Gja1, Cga, Chchd10, Vdac3, Rbm46, Faiml, Or9g4, Zcchc8,
Mex3b, Adamts16, Stc2, Hsd17b4, Cenpb, Pramel13, Pdcd6ip, Pcgf2, Sgms1, Rapgef6, Hsd17b3, Tdrd1, Map7, Rfwd3, Odf4, Aoc1l1, Clasp1, Tyro3, Ubtf, Cib4, Dnaaf3, Piwil1, Ptgis, Col4a2, Katnb1,
Celsr1, Axdnd1, Nppc, Foxa3, Kif6, Ccdc152, Slc12a2, Fgd3, D1Pas1, Lmna, Larp1, Lst1, Gpld1, Creb3l4, Gnpat, Eno4, Gp1bb, Pdp1, Skp2, Ehd1, Pcnt, Lgals3, Bmp4, Rassf8, Hormad2,
Zfp628, Canx, Tesmin, Zdhhc19, Folr1, Tbc1d20, Ip6k1, Tssk3, Etv5, Tbpl1, Adipor2, Arid5b, Prss35, Akt1, Pi16, Serpina5, Bag5, Sun3, Nxf2, Sox3, Atm, Knstrn, Cdkn1b, Zswim7, Slitrk1,
Bcs1l, Chchd2, Amph, Ovol1, Htr1b, Cnpy2, Nr2c2, Ak7, Meiosin, Upk1a, Tert, Cyp19a1, Sox2, Far1, Tspan32, Foxp3, Tcf21, Nedd4, Katnal2, Prdm5, Arl16, Gabra5, Uts2b, Lifr, Kif13a,
Lgr4, Septin12, Bub1, Gfi1b, Kbtbd11, Hoxa10, Ccdc182, Sox8, Ranbp9, Cd27, Tle3, Cep250, Acvr2a, Mtmr14, Clec4a2, Pitx2, Ubb, Id3, Ddx25, Rxfp1
